Stomach_Nakamura09_12genes
Homo sapiens, GeneSigDB

Table 1. Genes Related to the Sensitivity to Docetaxel

Tissue: Stomach
Study organism: Human
Platform: Clontech_Atlas_13K
Source paper: PMID 19881313, Table1f1

Genes (11):
ACTB, CCNB1, CD81, IL32, NAP1L1, PITPNA, PYCR1, RAB11B, SDHA, SLC6A8, UBE2E1
